Organism: Homo sapiens
Source: Harmonizome dataset DGIdb Drug Targets 2026
Set type: drug
Association: protein-drug associations by data aggregation and curation
Measurement: association by data aggregation

Genes (12):
- NPHS1 (NPHS1 adhesion molecule, nephrin)
- SLC17A4 (solute carrier family 17 member 4)
- ZNF703 (zinc finger protein 703)
- FBXW12 (F-box and WD repeat domain containing 12)
- KIRREL2 (kirre like nephrin family adhesion molecule 2)
- STK39 (serine/threonine kinase 39)
- CAMK1D (calcium/calmodulin dependent protein kinase ID)
- AGTR1 (angiotensin II receptor type 1)
- SLC22A12 (solute carrier family 22 member 12)
- UGT2B7 (UDP glucuronosyltransferase family 2 member B7)
- UGT1A1 (UDP glucuronosyltransferase family 1 member A1)
- CYP3A4 (cytochrome P450 family 3 subfamily A member 4)

Gene set: LOSARTAN POTASSIUM
Link: https://dgidb.org/results?searchType=drug&searchTerms=LOSARTAN POTASSIUM
